Organism: Gallus gallus
Source: Gene Ontology annotations
Aspect: molecular function
Evidence codes: IBA biological aspect of ancestor; IEA electronic annotation

Genes annotated directly (1):
- ATG7 (autophagy related 7): enables, IBA; IEA

GO term: Atg8 activating enzyme activity
Catalysis of the activation of the small ubiquitin-related modifier APG8, through the formation of an ATP-dependent high-energy thiolester bond.
Identifier: GO:0019779
Synonyms: APG7
Parent terms: is a ubiquitin-like modifier activating enzyme activity
